Organism: Homo sapiens
Source: miEAA, NPInter mature

microRNAs (11):
hsa-miR-126-3p, hsa-miR-144-3p, hsa-miR-16-1-3p, hsa-miR-421, hsa-miR-490-3p, hsa-miR-495-3p, hsa-miR-520d-3p, hsa-miR-524-3p, hsa-miR-561-3p, hsa-miR-5688, hsa-miR-619-3p

microRNA set: PRKX
